Organism: Homo sapiens
Source: DisGeNET, all sources
Class: Disease or Syndrome

Score below 0.1, mostly text-mined (10):
FMR1, AFF2, PDE1C, CDKL5, TCF4, ALDH5A1, EFTUD2, CLOCK, ADCK1, ATXN7L1

Disease: developmentally delayed
UMLS: C0743101
